nuclear pore
Drosophila melanogaster, FlyBase phenotype annotations (phenotypic class, or the anatomical structure affected)

Genes whose perturbation gives this phenotype (4):
- Cdk1 (Cyclin-dependent kinase 1): Cdk1<A171T> (heat sensitive) PMID:16120647
- Torsin (torsin): Torsin<KO78> (decreased number, larval stage) PMID:34313336
- LamC (Lamin C): LamC<EX187> (larval stage) PMID:19855837
- Lam (Lamin): Lam<P> PMID:9166402
